# ZNF284 (zinc finger protein 284)

Organism: Homo sapiens
Source: ChEA3 tissue library, skin
Content: genes co-expressed with the factor in samples of this tissue

Co-expressed genes (300):
ANKS4B, MS4A10, AICDA, ALG14, ZNF527, RP11-354K4.1, PGBD4, CNDP1, RIPPLY3, MOGAT3, CNR2, SLC29A4, AFMID, MIR9-1HG, PCDHB1, LLNLF-187D8.1, KCNMB1, RHD, MMACHC, NIFKP4, TBR1, STK31, XKR4, CCNB3P1, SLC26A4,
GDPGP1, KB-1980E6.2, PDE11A, LRRC74B, ZNG1E, CRPPA, U2AF1L4, NUGGC, TRIM72, CD3G, PPIL6, C16orf54, RP11-503N18.5, RP1-34L19.1, SCRG1, RSRC1, RP11-15G8.1, LGI1, ZNF70, SYT12, BROX, PIGX, MARVELD2, HIF3A, SRGAP2B,
TTC39C, AC083899.1, CSF2RA, CRB1, CDH7, SUZ12P1, ASGR1, GPLD1, MS4A2, FBXO48, BAG4, KLLN, GPR83, MIMS1, FAM110D, PPP3CA, ZNF578, TFAP4, TPH1, ZNF570, ZNF320, SYCP3, RAD51C, ZNF333, ZNF414,
CDKL1, MYO3B, SHOX, ABC7-42418200C9.1, LIN52, GPATCH2, RND1, ZNF66, C9orf78, PEAK3, LILRA5, CACNA1D, SERAC1, RAB2B, PPP1CB, REXO1L9P, IGHVII-67-1, RP11-468N14.8, ELOCP12, ELOCP6, RP4-655C5.7, CTD-2057D4.2, RP11-1437A8.2, AC005042.1, AC006499.9,
AC008622.1, AC009121.1, AC011380.1, AC012363.1, AC016734.1, AC018902.1, AC022210.1, AC026449.1, AC055866.1, AC063956.1, AC063956.2, AC069499.1, AC073130.2, AC104581.1, AC105009.1, AL138751.1, AL158839.1, AL162426.1, AL356135.1, AP001888.1, CH17-184J24.2, CH17-184J24.3, CH17-184J24.4, CH17-220P3.1, CH17-220P3.2,
CH17-220P3.3, CR759815.1, CR847794.1, CT476828.15, CT476828.7, CT476828.8, GU182339.6, GU182343.5, GU182351.11, GU182354.3, GU182354.5, GU182358.3, IGHD1-1, IGHD1-14, IGHD1-20, IGHD1-26, IGHD1-7, IGHD1OR15-1A, IGHD1OR15-1B, IGHD2-21, IGHD4-11, IGHD4-17, IGHD4-23, IGHD4-4, IGHD4OR15-4A,
IGHD4OR15-4B, IGHD5-12, IGHD5-18, IGHD5-24, IGHD5-5, IGHD5OR15-5A, IGHD5OR15-5B, IGHD6-13, IGHD6-19, IGHD6-25, IGHD6-6, IGHD7-27, IGHV1OR16-2, IGHVIII-22-2, REXO1L10P, RP1-66C13.2, RP11-145M9.2, RP11-147B8.3, RP11-157B13.10, RP11-23E10.5, RP11-324E6.8, RP11-32B5.4, RP11-483E23.12, RP11-536P16.11, RP6-166C19.17,
RP6-166C19.18, RP6-166C19.20, RP6-166C19.23, SPDYE13, TRBD1, TRDD1, TRDD2, TRDD3, USP9YP24, VN1R105P, WI2-1043J20.1, XXBAC-BCX105G6.11, RP11-395E19.5, NMTRS-TGA3-1, AC010518.3, RP11-529J17.5, RP11-76H14.5, USP9YP16, RP11-586K12.5, IGHVIII-67-3, UBDP1, TRIM60P10Y, ELOCP10, ELOCP34, RP11-413N13.1,
TSPY23P, CTD-3216D2.4, AL049872.1, H2BC26, GU182352.6, IGHD3OR15-3A, IGHD3OR15-3B, IGHVIII-26-1, RP11-726G23.8, DNAJC19P2, AC006445.1, AC008641.1, AC010518.2, AC098784.1, RAB9AP5, USP9YP33, RP11-5K16.3, GU182338.2, LL22NC03-102D1.16, IGHVIII-67-2, RP1-81D8.6, NUP210P2, SLC25A1P2, TSPY16P, RP11-373F14.1,
RP11-598G2.1, RP11-536C10.22, AC007967.2, IGLV3-31, RP11-147B8.2, GU182353.5, WI2-2221J1.1, IGHVIII-47-1, KRT18P53, AC126407.1, RP11-27G13.5, IGLVI-42, RP11-373F14.2, RP11-144A16.5, IGHVIII-25-1, GNG5P1, AC137675.1, RP11-536C10.17, RP11-762J3.1, AL135842.1, IGLVVII-41-1, RP1-37N7.7, USP9YP35, XXBAC-B33L19.10, AC017019.1,
AC137527.2, CH17-223I5.10, GU182343.7, LA16C-60G3.5, AC009892.2, IGHVIII-5-1, RP11-507A3.1, RP11-586K12.7, AC010154.2, IGHVII-65-1, TRAPPC2P8, RP11-1118M6.2, MRPS18BP1, RP11-317O24.3, MTND5P22, CTC-281M20.3, RPS28P1, RP11-475F14.1, RP11-856M7.7, RP11-284H12.1, IGHVII-53-1, RP4-608O15.4, YWHAEP2, USP9YP12, TRDJ1,
AL133475.1, RP11-390C19.1, TSPY24P, AC005176.3, PNPLA4P1, KRTAP9-10P, CT476828.1, CT476828.10, CT476828.12, CT476828.13, CT476828.14, CT476828.16, CT476828.17, CT476828.18, CT476828.19, CT476828.2, CT476828.23, CT476828.24, CT476828.25, CT476828.3, CT476828.4, CT476828.6, CT476828.9, ELOCP9, RP11-5C23.4
